border follicle cell delamination (GO:0030709)
Drosophila melanogaster, FlyEnrichr library GO Biological Process GeneRIF Predicted zscore

Set type: genes predicted for the term from their co-expression with genes already linked to it

Genes (14):
- Arf1 (ADP ribosylation factor 1)
- ncd (non-claret disjunctional)
- Nct (Nicastrin)
- CycY (Cyclin Y)
- Akap200 (A kinase anchor protein 200)
- Ge-1 (Ge-1)
- Pabp2 (Pabp2)
- cg (combgap)
- Rab11 (Rab11)
- ena (enabled)
- spi (spitz)
- Vang (Van Gogh)
- pav (pavarotti)
- Rac1 (Rac1)
